Organism: Homo sapiens
Source: miEAA, miRTarBase mature

microRNAs (8):
- hsa-miR-203a-3p
- hsa-miR-22-3p
- hsa-miR-3622a-3p
- hsa-miR-3622b-3p
- hsa-miR-3688-3p
- hsa-miR-4694-3p
- hsa-miR-5093
- hsa-miR-6856-3p

microRNA set: CLPTM1L
